Organism: Homo sapiens
Source: miEAA, miRPathDB WikiPathways mature

microRNAs (11):
hsa-miR-125a-5p, hsa-miR-143-3p, hsa-miR-148a-3p, hsa-miR-196b-5p, hsa-miR-199a-3p, hsa-miR-200b-3p, hsa-miR-200c-3p, hsa-miR-4480, hsa-miR-451a, hsa-miR-452-5p, hsa-miR-496

microRNA set: Type II diabetes mellitus
